GO term: CoA-ligase activity
Species: Macaca mulatta
Database: Gene Ontology annotations
Description: Catalysis of the reaction: substrate + ATP + CoASH = AMP + diphosphate + substrate-CoA.
Identifier: GO:0016405
Parent terms: is a acid-thiol ligase activity
Child terms with annotated genes: acetyl-CoA synthetase activity (4); succinate-CoA ligase activity (3); benzoate-CoA ligase activity (2); acetoacetate-CoA ligase activity (1); cholate-CoA ligase activity (1); phytanate-CoA ligase activity (1); pristanate-CoA ligase activity (1); malonyl-CoA synthetase activity (1); fatty acid-CoA ligase activity (23)
Aspect: molecular function
Evidence codes: IBA biological aspect of ancestor; IEA electronic annotation

Genes annotated directly (2):
- ACSF3 (acyl-CoA synthetase family member 3): enables, IBA
- ACSS1 (acyl-CoA synthetase short chain family member 1): enables, IEA

Further genes annotated to more specific terms (26):
AACS, ACSBG1, ACSBG2, ACSF2, ACSL1, ACSL3, ACSL4, ACSL5, ACSL6, ACSM1, ACSM3, ACSM4, ACSM5, ACSS2, ACSS3, DIP2A, LOC696244, SLC27A1, SLC27A2, SLC27A3, SLC27A4, SLC27A5, SLC27A6, SUCLA2, SUCLG1,
SUCLG2
